Organism: Homo sapiens
Source: DisGeNET, all sources
Class: Congenital Abnormality

Score 0.3 or more (2):
MLC1, HEPACAM

Score below 0.1, mostly text-mined (22):
CLCN2, IFNG, LGALS14, MYL7, CD69, DUSP4, GFAP, HSPA4, IL1B, IL10, LCN2, MYL2, NFE2L2, ODC1, RAB6A, TNF, NUP93, MYL9, NES, MYL11, TMCO1, LRRC8A

Disease: MEGALENCEPHALIC LEUKOENCEPHALOPATHY WITH SUBCORTICAL CYSTS
UMLS: C1858854
